Organism: Homo sapiens
Source: GenCC gene-disease validity submissions

Genes (1):
- DYNC1H1 (dynein cytoplasmic 1 heavy chain 1): strong (autosomal dominant, PanelApp Australia) PMID:21820100 PMID:25512093

Disease: dyneinopathy
Identifier: MONDO:1040031
